Promethazine H1-Antihistamine Action
Rattus norvegicus, PathWhiz, Enrichment Map gene sets

Identifier: PW060150
Note: members projected from human orthologs

Genes (7):
- Gnaq (G protein subunit alpha q)
- Gnb1 (G protein subunit beta 1)
- Hrh1 (histamine receptor H 1)
- Itpr1 (inositol 1,4,5-trisphosphate receptor, type 1)
- Nfkb1 (nuclear factor kappa B subunit 1)
- Plcb1 (phospholipase C beta 1)
- Prkcb (protein kinase C, beta)
